protein deubiquitination involved in ubiquitin-dependent protein catabolic process
Homo sapiens, Gene Ontology annotations

The removal of one or more ubiquitin groups from a protein as part of a process of ubiquitin-dependent protein catabolism.

Identifier: GO:0071947
Parent terms: is a protein deubiquitination; part of ubiquitin-dependent protein catabolic process
Aspect: biological process
Evidence codes: IBA biological aspect of ancestor; IDA direct assay; IMP mutant phenotype

Genes annotated directly (8):
- OTUD7A (OTU deubiquitinase 7A): involved in, IBA
- OTUD7B (OTU deubiquitinase 7B): involved in, IBA
- TNFAIP3 (TNF alpha induced protein 3): involved in, IBA
- USP17L24 (ubiquitin specific peptidase 17 like family member 24): involved in, IMP PMID:10936051; IMP PMID:17109758
- USP17L6P (ubiquitin specific peptidase 17 like family member 6, pseudogene): involved in, IDA PMID:17109758
- USP28 (ubiquitin specific peptidase 28): involved in, IMP PMID:24623306
- USP9X (ubiquitin specific peptidase 9 X-linked): involved in, IMP PMID:29626158
- ZRANB1 (zinc finger RANBP2-type containing 1): involved in, IMP PMID:18281465; IBA
